1 and 2 methylnaphthalene degradation
Homo sapiens, Harmonizome dataset KEGG Pathways

Set type: pathway
Association: protein-pathway associations from curated pathways
Measurement: association by literature curation

Genes (20):
ACAD8, ACAD9, ADH1A, ADH1B, ADH1C, ADH4, ADH5, ADH6, ADH7, ADHFE1, DHRS1, DHRS2, DHRS3, DHRS7, DHRSX, ESCO1, ESCO2, NAA80, PNPLA3, SH3GLB1
